Organism: Mus musculus
Source: TransmiR v3, ChIP-seq

Level 1: binding at a predicted promoter (182):
mmu-mir-101c, mmu-mir-10a, mmu-mir-1190, mmu-mir-12181, mmu-mir-12194, mmu-mir-12200, mmu-mir-12201, mmu-mir-12203, mmu-mir-12205, mmu-mir-1231, mmu-mir-124-2, mmu-mir-124b, mmu-mir-128-2, mmu-mir-129b, mmu-mir-137, mmu-mir-15b, mmu-mir-16-2, mmu-mir-17, mmu-mir-182, mmu-mir-183, mmu-mir-1843a, mmu-mir-1843b, mmu-mir-187, mmu-mir-18a, mmu-mir-1900,
mmu-mir-1901, mmu-mir-1911, mmu-mir-1927, mmu-mir-1932, mmu-mir-195a, mmu-mir-196b, mmu-mir-1983, mmu-mir-19a, mmu-mir-19b-1, mmu-mir-203b, mmu-mir-20a, mmu-mir-218-1, mmu-mir-21c, mmu-mir-297a-2, mmu-mir-297a-3, mmu-mir-297a-4, mmu-mir-297b, mmu-mir-297c, mmu-mir-3086, mmu-mir-3092, mmu-mir-3099, mmu-mir-3102, mmu-mir-3105, mmu-mir-322, mmu-mir-330,
mmu-mir-335, mmu-mir-342, mmu-mir-3473c, mmu-mir-3475, mmu-mir-351, mmu-mir-383, mmu-mir-3968, mmu-mir-466a, mmu-mir-466b-1, mmu-mir-466b-2, mmu-mir-466b-3, mmu-mir-466b-4, mmu-mir-466b-5, mmu-mir-466b-6, mmu-mir-466b-7, mmu-mir-466b-8, mmu-mir-466c-1, mmu-mir-466c-2, mmu-mir-466c-3, mmu-mir-466d, mmu-mir-466e, mmu-mir-466f-1, mmu-mir-466f-2, mmu-mir-466f-3, mmu-mir-466g,
mmu-mir-466h, mmu-mir-466l, mmu-mir-466m, mmu-mir-466n, mmu-mir-466o, mmu-mir-466p, mmu-mir-467a-1, mmu-mir-467a-10, mmu-mir-467a-2, mmu-mir-467a-3, mmu-mir-467a-4, mmu-mir-467a-5, mmu-mir-467a-6, mmu-mir-467a-7, mmu-mir-467a-8, mmu-mir-467a-9, mmu-mir-467b, mmu-mir-467c, mmu-mir-467d, mmu-mir-467e, mmu-mir-483, mmu-mir-488, mmu-mir-497a, mmu-mir-503, mmu-mir-5120,
mmu-mir-5126, mmu-mir-5129, mmu-mir-5131, mmu-mir-5135, mmu-mir-615, mmu-mir-6236, mmu-mir-6241, mmu-mir-6352, mmu-mir-6369, mmu-mir-6387, mmu-mir-6402, mmu-mir-6546, mmu-mir-669a-1, mmu-mir-669a-10, mmu-mir-669a-11, mmu-mir-669a-12, mmu-mir-669a-2, mmu-mir-669a-3, mmu-mir-669a-4, mmu-mir-669a-5, mmu-mir-669a-6, mmu-mir-669a-7, mmu-mir-669a-8, mmu-mir-669a-9, mmu-mir-669b,
mmu-mir-669c, mmu-mir-669d, mmu-mir-669d-2, mmu-mir-669e, mmu-mir-669f, mmu-mir-669g, mmu-mir-669h, mmu-mir-669i, mmu-mir-669j, mmu-mir-669k, mmu-mir-669l, mmu-mir-669m-1, mmu-mir-669m-2, mmu-mir-669o, mmu-mir-669p-1, mmu-mir-669p-2, mmu-mir-687, mmu-mir-688, mmu-mir-6896, mmu-mir-690, mmu-mir-6917, mmu-mir-692-2, mmu-mir-692-3, mmu-mir-6976, mmu-mir-6980,
mmu-mir-6981, mmu-mir-6990, mmu-mir-6999, mmu-mir-7000, mmu-mir-7004, mmu-mir-7021, mmu-mir-7023, mmu-mir-7025, mmu-mir-7040, mmu-mir-7065, mmu-mir-721, mmu-mir-7213, mmu-mir-7217, mmu-mir-7218, mmu-mir-7225, mmu-mir-7226, mmu-mir-7235, mmu-mir-7237, mmu-mir-7239, mmu-mir-7240, mmu-mir-7663, mmu-mir-7687, mmu-mir-8105, mmu-mir-8109, mmu-mir-8117,
mmu-mir-9-2, mmu-mir-92a-1, mmu-mir-96, mmu-mir-9718, mmu-mir-9b-1, mmu-mir-9b-2, mmu-mir-9b-3

Level 2: binding at a promoter supported by high-throughput data (175):
mmu-mir-3081, mmu-mir-7043, mmu-mir-7010, mmu-mir-8106, mmu-mir-448, mmu-mir-193b, mmu-mir-6944, mmu-mir-7057, mmu-mir-6977, mmu-mir-6394, mmu-mir-879, mmu-mir-129-1, mmu-mir-124-3, mmu-mir-5616, mmu-mir-34c, mmu-mir-374b, mmu-mir-188, mmu-mir-455, mmu-mir-133a-2, mmu-mir-5103, mmu-mir-27a, mmu-mir-466q, mmu-mir-149, mmu-mir-6403, mmu-mir-9-3,
mmu-mir-3547, mmu-mir-5101, mmu-mir-340, mmu-mir-449c, mmu-mir-1902, mmu-mir-153, mmu-mir-3552, mmu-mir-3106, mmu-mir-135b, mmu-mir-6901, mmu-mir-21b, mmu-mir-3093, mmu-mir-139, mmu-mir-212, mmu-mir-5709, mmu-mir-3109, mmu-mir-3108, mmu-mir-7047, mmu-mir-219a-2, mmu-mir-592, mmu-mir-1912, mmu-mir-6941, mmu-mir-691, mmu-mir-7231, mmu-mir-155,
mmu-mir-326, mmu-mir-181c, mmu-mir-31, mmu-mir-3075, mmu-mir-6374, mmu-mir-7080, mmu-mir-375, mmu-mir-490, mmu-mir-6950, mmu-mir-132, mmu-mir-6973b, mmu-mir-3078, mmu-mir-1298, mmu-mir-6919, mmu-mir-193a, mmu-mir-6934, mmu-mir-7033, mmu-mir-3473f, mmu-mir-6984, mmu-mir-449a, mmu-mir-3087, mmu-mir-152, mmu-mir-124-1, mmu-mir-3067, mmu-mir-8104,
mmu-mir-7086, mmu-mir-501, mmu-mir-500, mmu-mir-9-1, mmu-mir-6384, mmu-mir-681, mmu-mir-3967, mmu-mir-653, mmu-mir-7117, mmu-mir-717, mmu-mir-6939, mmu-mir-5624, mmu-mir-486b, mmu-mir-6906, mmu-mir-34b, mmu-mir-491, mmu-mir-6336, mmu-mir-26a-1, mmu-mir-5710, mmu-mir-764, mmu-mir-7050, mmu-mir-449b, mmu-mir-1903, mmu-mir-7056, mmu-mir-1962,
mmu-mir-135a-1, mmu-mir-3472, mmu-mir-1199, mmu-mir-8095, mmu-mir-6958, mmu-mir-6368, mmu-mir-365-1, mmu-mir-7041, mmu-mir-421, mmu-mir-3097, mmu-mir-6353, mmu-mir-29c, mmu-mir-181d, mmu-mir-6940, mmu-mir-7224, mmu-mir-24-2, mmu-mir-1948, mmu-mir-6974, mmu-mir-598, mmu-mir-6898, mmu-mir-6399, mmu-mir-6335, mmu-mir-5046, mmu-mir-10b, mmu-mir-1942,
mmu-mir-489, mmu-mir-3095, mmu-mir-218-2, mmu-mir-6963, mmu-let-7c-2, mmu-mir-873a, mmu-mir-7659, mmu-mir-8090, mmu-mir-378a, mmu-let-7b, mmu-mir-694, mmu-mir-763, mmu-mir-7074, mmu-mir-7093, mmu-mir-5130, mmu-mir-7006, mmu-mir-362, mmu-mir-23a, mmu-mir-6991, mmu-mir-6538, mmu-mir-7077, mmu-mir-7044, mmu-mir-672, mmu-mir-1a-1, mmu-mir-876,
mmu-mir-1224, mmu-mir-346, mmu-mir-1895, mmu-mir-6405, mmu-mir-551b, mmu-mir-1247, mmu-mir-6966, mmu-mir-8116, mmu-mir-203, mmu-mir-574, mmu-mir-3104, mmu-mir-7243, mmu-mir-7032, mmu-mir-338, mmu-mir-6964, mmu-mir-7236, mmu-mir-708, mmu-mir-532, mmu-mir-1966, mmu-mir-1264, mmu-mir-504, mmu-mir-7078, mmu-mir-29b-2, mmu-mir-486a, mmu-mir-8107

Transcription factor: Jarid2 (jumonji and AT-rich interaction domain containing 2)
